Gene list: ADENOSINE
Species: Homo sapiens
Database: Harmonizome dataset DGIdb Drug Targets 2026
Description: A ribonucleoside composed of a molecule of adenine attached to a ribofuranose moiety via a beta-N(9)-glycosidic bond. (Chemical Entities of Biological Interest Ontology, CHEBI_16335)
Link: https://dgidb.org/results?searchType=drug&searchTerms=ADENOSINE
Set type: drug
Association: protein-drug associations by data aggregation and curation
Measurement: association by data aggregation

Genes (11):
PI4K2A, PI4K2B, SLC28A1, SLC28A3, SLC28A2, TRPM4, SLC5A7, ADORA2B, ADORA1, ADORA3, ADORA2A
